Organism: Homo sapiens
Source: miEAA, NPInter mature

microRNAs (49):
hsa-miR-548m hsa-miR-454-3p hsa-miR-489-3p hsa-miR-141-3p hsa-miR-551b-3p hsa-miR-7-2-3p hsa-miR-130a-3p hsa-miR-524-3p hsa-miR-9-3p hsa-miR-3143 hsa-miR-379-3p hsa-miR-542-3p hsa-miR-148b-3p hsa-miR-34c-3p hsa-miR-136-3p hsa-miR-1911-3p hsa-miR-190a-5p hsa-miR-516b-3p hsa-miR-495-3p hsa-miR-665 hsa-miR-190b-5p hsa-miR-1283 hsa-miR-499a-3p hsa-miR-302b-3p hsa-miR-2115-3p
hsa-miR-4282 hsa-miR-130b-3p hsa-miR-194-5p hsa-miR-1236-3p hsa-miR-513a-3p hsa-miR-411-3p hsa-miR-410-3p hsa-miR-7-1-3p hsa-miR-520d-3p hsa-miR-515-3p hsa-miR-302c-3p hsa-miR-15b-3p hsa-miR-302d-3p hsa-miR-519e-3p hsa-miR-516a-3p hsa-miR-590-3p hsa-miR-34b-3p hsa-miR-802 hsa-miR-3065-3p hsa-miR-583 hsa-miR-579-3p hsa-miR-548c-3p hsa-miR-548p hsa-miR-937-3p

microRNA set: GLB1
